infantile liver failure syndrome 1
Rattus norvegicus, Rat Genome Database disease ontology annotations

An infantile liver failure syndrome that has material basis in homozygous mutation in the LARS gene (LARS1) on chromosome 5q32.

Identifier: DOID:0080717
Synonyms: acute infantile liver failure-multisystemic involvement syndrome; ILFS1; LARS1-RELATED CONDITION
Parent terms: is a autosomal recessive disease; is a infantile liver failure syndrome
Evidence codes: ISO sequence orthology

Genes annotated directly (1):
- Lars1 (leucyl-tRNA synthetase 1): ISO from OMIM; ISO from ClinVar PMID:16199547
